lamellipodium membrane
Xenopus laevis, Gene Ontology annotations

The portion of the plasma membrane surrounding a lamellipodium.

Identifier: GO:0031258
Parent terms: is a cell projection membrane; is a leading edge membrane; part of lamellipodium
Aspect: cellular component
Evidence codes: IEA electronic annotation

Genes annotated directly: located in, IEA (7):
- antxr1.L (ANTXR cell adhesion molecule 1 L homeolog)
- antxr1.S (ANTXR cell adhesion molecule 1 S homeolog)
- dpp4.S (dipeptidyl-peptidase 4 S homeolog)
- fap.L (fibroblast activation protein alpha L homeolog)
- itgb3.L (integrin subunit beta 3 L homeolog)
- nckap1.L (NCK-associated protein 1 L homeolog)
- vasp.L (vasodilator stimulated phosphoprotein L homeolog)
